Set: TG(20:2n6/18:1(9Z)/22:5(7Z,10Z,13Z,16Z,19Z))
Species: Homo sapiens
Database: Harmonizome dataset HMDB Metabolites of Enzymes
Link: http://www.hmdb.ca/metabolites/HMDB53404
Set type: metabolite
Association: protein-metabolite associations by manual literature curation
Measurement: association by literature curation

Genes (34):
- LIPE (lipase E, hormone sensitive type)
- LIPF (lipase F, gastric type)
- PNPLA3 (patatin like domain 3, 1-acylglycerol-3-phosphate O-acyltransferase)
- PNPLA4 (patatin like domain 4, phospholipase and triacylglycerol lipase)
- APOA1 (apolipoprotein A1)
- PNLIPRP1 (pancreatic lipase related protein 1)
- APOA5 (apolipoprotein A5)
- P4HB (prolyl 4-hydroxylase subunit beta)
- APOC3 (apolipoprotein C3)
- LIPC (lipase C, hepatic type)
- SLC27A1 (solute carrier family 27 member 1)
- APOB (apolipoprotein B)
- CPT2 (carnitine palmitoyltransferase 2)
- APOA4 (apolipoprotein A4)
- MOGAT2 (monoacylglycerol O-acyltransferase 2)
- PNLIPRP2 (pancreatic lipase related protein 2 (gene/pseudogene))
- LIPA (lipase A, lysosomal acid type)
- APOE (apolipoprotein E)
- LIPG (lipase G, endothelial type)
- MTTP (microsomal triglyceride transfer protein)
- CPT1A (carnitine palmitoyltransferase 1A)
- LPL (lipoprotein lipase)
- MOGAT1 (monoacylglycerol O-acyltransferase 1)
- PNLIP (pancreatic lipase)
- PLB1 (phospholipase B1)
- CES1 (carboxylesterase 1)
- MGLL (monoglyceride lipase)
- CETP (cholesteryl ester transfer protein)
- CEL (carboxyl ester lipase)
- DGAT2 (diacylglycerol O-acyltransferase 2)
- DGAT1 (diacylglycerol O-acyltransferase 1)
- MOGAT3 (monoacylglycerol O-acyltransferase 3)
- CD36 (CD36 molecule (CD36 blood group))
- CPT1B (carnitine palmitoyltransferase 1B)
